Angelman syndrome
Drosophila melanogaster, Alliance of Genome Resources disease annotations

A syndrome that is characterized by delayed development, intellectual disability, severe speech impairment, and problems with movement and balance.

Identifier: DOID:1932
Synonyms: AS; happy puppet syndrome; puppet children; puppetlike syndrome; UBE3A-RELATED CONDITION
Parent terms: is a chromosomal disease; is a syndrome; is a movement disease; is a Multiple Abnormalities
Evidence codes: IEA electronic annotation

Associated genes (3):
- dgrn (degringolade): marker via orthology, IEA based on RNF4 (Hsa)
- SmB (Small ribonucleoprotein particle protein SmB): implicated via orthology, IEA based on Snrpn (Mmu)
- Ube3a (Ubiquitin protein ligase E3A): implicated, CEA (P{TRiP.JF03406}unspecified) PMID:37842098; CEA (Ube3a<15B>) PMID:18701717; CEA (Ube3a<15B>) PMID:25948754; 7 more | implicated via orthology, IEA based on UBE3A (Hsa), Ube3a (Mmu), Ube3a (Rno), ube3a (Dre)
